RABGGTA (Homo sapiens): relations recorded in MSigDB transcription factor motif sets

RABGGTA has its expression controlled by ELK1; ITGAL; MAZ; SP1.